microRNA set: TRIB3
Species: Homo sapiens
Database: miEAA, NPInter mature

microRNAs (16):
hsa-miR-513a-3p hsa-miR-631 hsa-miR-4269 hsa-miR-501-3p hsa-miR-30d-3p hsa-miR-576-3p hsa-miR-4279 hsa-miR-124-3p hsa-miR-30e-3p hsa-miR-506-3p hsa-miR-331-3p hsa-miR-30c-1-3p hsa-miR-31-5p hsa-miR-30b-3p hsa-miR-492 hsa-miR-30a-3p
